Organism: Homo sapiens
Source: Harmonizome dataset HMDB Metabolites of Enzymes
Set type: metabolite
Association: protein-metabolite associations by manual literature curation
Measurement: association by literature curation

Genes (42):
ABHD4, ATP10A, ATP10B, ATP10D, ATP11A, ATP11B, ATP11C, ATP8A1, ATP8A2, ATP8B1, ATP8B2, ATP8B3, ATP8B4, ATP9A, CEPT1, NAPEPLD, PEBP1, PEBP4, PEMT, PISD, PLA2G10, PLA2G12B, PLA2G1B, PLA2G2D, PLA2G2E,
PLA2G2F, PLA2G3, PLA2G4A, PLA2G4B, PLA2G5, PLA2G6, PLD1, PLD2, PLD3, PLD4, PLSCR1, PLSCR2, PLSCR3, PLSCR4, PLSCR5, PLTP, SELENOI

Gene set: PE(20:2(11Z,14Z)/P-18:1(11Z))
Link: http://www.hmdb.ca/metabolites/HMDB09314
